Cell type: neuron, peripheral nervous system
Species: Homo sapiens
Database: Human Reference Atlas ASCT+B tables
Located in: ganglion
Organ: peripheral nervous system

Gene markers (1):
ENO2
